Organism: Homo sapiens
Source: Orphanet rare diseases and associated genes

Associated genes (1):
- APOE (apolipoprotein E): disease-causing germline mutation(s), PMID:21464714

Disease: Lipoprotein glomerulopathy
A rare genetic renal disease characterized by the formation of intraglomerular lipoprotein thrombi due to lipid deposition in severely dilated glomerular capillaries. Laboratory examination reveals abnormal serum lipid profiles, in particular markedly elevated apolipoprotein E. Clinical manifestations include proteinuria or nephrotic syndrome with hypertension and potential progression to chronic renal failure. Systemic complications of dyslipidemia are not observed.
Identifier: ORPHA:329481
Parent terms: is a Rare syndromic dyslipidemia; is a Genetic glomerular disease; is a Glomerular disease
